# positive regulation of chromosome segregation

Organism: Homo sapiens
Source: Gene Ontology annotations
Aspect: biological process
Evidence codes: IDA direct assay; IEA electronic annotation; IMP mutant phenotype

Any process that activates or increases the frequency, rate or extent of chromosome segregation, the process in which genetic material, in the form of chromosomes, is organized and then physically separated and apportioned to two or more sets.

Genes annotated directly (5):
- CDC6 (cell division cycle 6): involved in, IDA PMID:21041660
- SMC5 (structural maintenance of chromosomes 5): involved in, IMP PMID:25931565
- NUMA1 (nuclear mitotic apparatus protein 1): involved in, IMP PMID:24371089
- SMC6 (structural maintenance of chromosomes 6): involved in, IMP PMID:25931565
- RAD18 (RAD18 E3 ubiquitin protein ligase): involved in, IMP PMID:25931565

Genes annotated directly: involved in, IEA (5):
- NCAPG (non-SMC condensin I complex subunit G)
- NCAPG2 (non-SMC condensin II complex subunit G2)
- NCAPH (non-SMC condensin I complex subunit H)
- SMC2 (structural maintenance of chromosomes 2)
- SMC4 (structural maintenance of chromosomes 4)

Further genes annotated to more specific terms (17):
MAD1L1, PRAP1, AURKB, RCC2, KAT5, SKA3, BECN1, SIRT2, CCNB1, CDK1, INCENP, MAD2L1BP, SKA1, KAT2B, HNRNPU, CDCA8, BIRC5

Identifier: GO:0051984
Synonyms: up regulation of chromosome segregation; up-regulation of chromosome segregation; upregulation of chromosome segregation
Parent terms: is a regulation of chromosome segregation; is a positive regulation of cell cycle process
Regulates: positively regulates chromosome segregation
Child terms with annotated genes: positive regulation of attachment of spindle microtubules to kinetochore (11); positive regulation of mitotic sister chromatid segregation (9)
